GO term: mRNA branch site recognition
Species: Sus scrofa
Database: Gene Ontology annotations
Description: Recognition of the pre-mRNA branch site sequence by components of the assembling spliceosome.
Identifier: GO:0000348
Synonyms: nuclear mRNA branch site recognition
Parent terms: is a protein-RNA complex assembly; part of spliceosomal complex assembly
Aspect: biological process
Evidence codes: IEA electronic annotation

Genes annotated directly (1):
- Sus scrofa (pig) U2 spliceosomal RNA (multiple genes): involved in, IEA

Complexes and other annotated entities (21):
- lncRNA (ENSSSCG00000054320.1): involved in, IEA
- lncRNA (ENSSSCG00000056319.1): involved in, IEA
- lncRNA (ENSSSCG00000063477.1): involved in, IEA
- lncRNA (ENSSSCG00015027838.1): involved in, IEA
- lncRNA (ENSSSCG00025048348.1): involved in, IEA
- lncRNA (ENSSSCG00040020849.1): involved in, IEA
- lncRNA (ENSSSCG00050054172.1): involved in, IEA
- lncRNA (ENSSSCG00055022191.1): involved in, IEA
- lncRNA (ENSSSCG00060036811.1): involved in, IEA
- lncRNA (ENSSSCG00060040823.1): involved in, IEA
- lncRNA (ENSSSCG00070011616.1): involved in, IEA
- U2 spliceosomal RNA (ENSSSCG00005019830.1, ENSSSCG00060025339.1): involved in, IEA
- U2 spliceosomal RNA (ENSSSCG00005029821.1, ENSSSCG00015059897.1): involved in, IEA
- U2 spliceosomal RNA (ENSSSCG00025023679.1): involved in, IEA
- U2 spliceosomal RNA (ENSSSCG00025055922.1): involved in, IEA
- U2 spliceosomal RNA (ENSSSCG00040045024.1, ENSSSCG00060036797.1): involved in, IEA
- U2 spliceosomal RNA (ENSSSCG00040075442.1): involved in, IEA
- U2 spliceosomal RNA (ENSSSCG00050043742.1): involved in, IEA
- U2 spliceosomal RNA (ENSSSCG00055024770.1, ENSSSCG00060065144.1): involved in, IEA
- U2 spliceosomal RNA (ENSSSCG00070029312.1): involved in, IEA
- U2 spliceosomal RNA (multiple genes): involved in, IEA
